GO term: positive regulation of canonical NF-kappaB signal transduction
Species: Gallus gallus
Database: Gene Ontology annotations
Description: Any process that activates or increases the frequency, rate or extent of a canonical NF-kappaB signaling cascade.
Identifier: GO:0043123
Synonyms: activation of I-kappaB kinase/NF-kappaB cascade; positive regulation of I-kappaB kinase/NF-kappaB cascade; positive regulation of I-kappaB kinase/NF-kappaB signaling; up regulation of I-kappaB kinase/NF-kappaB cascade; up-regulation of I-kappaB kinase/NF-kappaB cascade; upregulation of I-kappaB kinase/NF-kappaB cascade
Parent terms: is a regulation of canonical NF-kappaB signal transduction; is a positive regulation of intracellular signal transduction
Regulates: positively regulates canonical NF-kappaB signal transduction
Aspect: biological process
Evidence codes: IBA biological aspect of ancestor; IEA electronic annotation; IMP mutant phenotype; ISS sequence or structural similarity

Genes annotated directly (5):
- GAPDH (glyceraldehyde-3-phosphate dehydrogenase): involved in, ISS; IEA
- LURAP1 (leucine rich adaptor protein 1): involved in, IEA; IBA
- PRKCB (protein kinase C beta): involved in, IMP (occurs in B cell) PMID:16301747; IEA
- RELA (RELA proto-oncogene, NF-kB subunit): involved in, ISS
- TERF2IP (TERF2 interacting protein): involved in, ISS

Genes annotated directly: involved in, IBA; IEA (16):
- A0A8V0YXK2
- AKAP13 (A-kinase anchoring protein 13)
- CARD11 (caspase recruitment domain family member 11)
- CARD9 (caspase recruitment domain family member 9)
- EDA (ectodysplasin A)
- FASLG (Fas ligand (TNF superfamily, member 6))
- PCASP1 (paracaspase 1)
- ROR1 (receptor tyrosine kinase like orphan receptor 1)
- S100B (S100 calcium binding protein B)
- TAB2 (TGF-beta activated kinase 1/MAP3K7 binding protein 2)
- TAB3 (TGF-beta activated kinase 1/MAP3K7 binding protein 3)
- TIRAP (TIR domain containing adaptor protein)
- TNFSF10 (tumor necrosis factor superfamily member 10)
- TNFSF11 (tumor necrosis factor superfamily member 11)
- TNIP2 (TNFAIP3 interacting protein 2)
- TRAF2 (TNF receptor associated factor 2)

Genes annotated directly: involved in, IEA (68):
A0A8V0XUV6 ALPK1 ANKRD17 BIRC8 C1orf106 CASP10 CASP8 CAV1 CD36 CD74 CFLAR CTH DAB2IP DDRGK1 DDX1 DHX15 DHX36 EDA2R EDAR EIF2AK2 ERC1 FADD IKBKE IL1RAP IL1RL2
ILK INSR IRAK1BP1 JMJD8 LOC121107581 LRRC19 LURAP1L MAP3K13 MAP3K3 MAP3K7 MID2 MTDH MYD88 NFAT5 NOD1 NUP62CL PARK2 PARP1 PBLD PINK1 PRDX3 PRKD1 PRL RBX1 REL
RIPK2 SHARPIN SLCO3A1 TF TFRC TIFA TLR3 TLR4 TMEM173 TNFRSF11A TNFRSF19 TRADD TRAF1 TRAF5 TRAF6 TRIM25 TRIM32 TRIM8

Genes annotated directly: involved in, IBA (7):
CD40LG CWF19L1 CHUK CARD10 IRAK2 TRAF3IP2 IKBKG
